Organism: Homo sapiens
Source: Harmonizome dataset PFOCR Pathway Figure Associations 2023
Set type: pathway

Genes (16):
AKAP13, CASP1, CCN2, CFLAR, CRK, FGF9, FOSB, GHR, IGF1, JUN, JUND, MET, NCOA4, TUSC3, VAV3, WT1

Gene set: PMC2752361__F3
MOLECULAR CONSTITUTION OF BREAST BUT NOT OTHER REPRODUCTIVE TISSUES IS RICH IN GROWTH PROMOTING MOLECULES (Pathway Figure Optical Character Recognition, )
Study: PMC2752361
Link: https://pfocr.wikipathways.org/figures/PMC2752361__F3.html
